GO term: 3-beta-hydroxysteroid dehydrogenase [NAD(P)+]/C4-decarboxylase activity
Species: Homo sapiens
Database: Gene Ontology annotations
Description: Catalysis of the reaction: a 3-beta-hydroxysteroid-4-alpha-carboxylate + NADP+ = a 3-oxosteroid + CO2 + NADPH.
Identifier: GO:0000252
Synonyms: 3beta-hydroxy-4beta-methyl-5alpha-cholest-7-ene-4alpha-carboxylate:NAD(P)+ 3-oxidoreductase (decarboxylating); C-3 sterol dehydrogenase (C-4 sterol decarboxylase) activity
Parent terms: is a steroid dehydrogenase activity, acting on the CH-OH group of donors, NAD or NADP as acceptor
Child terms with annotated genes: 3-beta-hydroxysteroid dehydrogenase (NAD+)/C4-decarboxylase activity (1)
Aspect: molecular function
Evidence codes: EXP inferred from experiment; IEA electronic annotation; ISS sequence or structural similarity; TAS traceable author statement

Genes annotated directly (1):
- NSDHL (NAD(P) dependent 3-beta-hydroxysteroid dehydrogenase NSDHL): enables, EXP PMID:10369263; TAS; IEA; ISS
